Gene list: GOBP_MEMBRANE_PROTEIN_ECTODOMAIN_PROTEOLYSIS
Species: Homo sapiens
Database: MSigDB 2026.2.Hs, GO biological process
Description: membrane protein ectodomain proteolysis
Exact source: GO:0006509

Members (44):
ROCK1, PRTN3, TIMP2, SPPL2B, NRDC, ADAM10, TNFRSF1B, SNX33, PSENEN, NCSTN, TIMP3, MYH9, IL1B, ADAM17, BACE2, PRKCQ, MMP7, FURIN, ADRA2A, APOE, TSPAN15, TSPAN17, ADAM9, PTPN3, SH3D19,
PSEN2, APH1A, ADAM8, TIMP4, ADAM19, DAG1, PSEN1, SNX9, RBMX, TNF, SPPL2A, PACSIN3, IFNG, APP, IL10, TIMP1, ERAP1, BACE1, TSPAN5
